mitochondrial transport: decreased
Saccharomyces cerevisiae S288C, Saccharomyces Genome Database phenotype annotations

Import of proteins into mitochondria.

Genes whose perturbation gives this phenotype (19):
- AIM32 (Aim32p): null, classical genetics, import of Aim32p into mitochondria is reduced by ~55% PMID:34461091; null, classical genetics, import of Cmc1p into mitochondria is reduced by ~50% PMID:34461091; null, classical genetics, import of Tim10p into mitochondria is reduced by ~80% PMID:34461091; 4 more
- ERV1 (flavin-linked sulfhydryl oxidase): conditional, classical genetics, elevated temperature (37°C) PMID:16181637
- MGE1 (mitochondrial nucleotide exchange factor MGE1): conditional, classical genetics, elevated temperature (37°C), indicated by accumulation of Hsp60p precursor PMID:7628446
- MIA40 (Mia40p): repressible, classical genetics, decreased import of Erv1p into the intermembrane space PMID:17336303
- MIC60 (Mic60p): null, classical genetics, import of proteins to the intermembrane space via the MIA pathway is reduced PMID:21944719
- MIM1 (Mim1p): repressible, classical genetics, shift to galactose-free medium, galactose-inducible promoter integrated into chromosome in front of ORF PMID:15326197
- RAS2 (Ras family GTPase RAS2): activation, classical genetics PMID:18081742
- SAM35 (SAM complex subunit SAM35): repressible, classical genetics, shift to galactose-free medium, gene under control of GAL10 promoter PMID:15205677; repressible, classical genetics, shift to galactose-free medium, galactose-inducible promoter integrated into chromosome in front of ORF PMID:15326197
- SAM50 (SAM complex subunit SAM50): repressible, classical genetics, shift to galactose-free medium, gene under control of GAL10 promoter PMID:15205677
- SRP54 (RNA-binding signal recognition particle subunit SRP54): repressible, classical genetics, defective import of the beta subunit of the F1 ATPase into the mitochondrial matrix space PMID:1655273
- SSC1 (Hsp70 family ATPase SSC1): reduction of function, classical genetics PMID:8370462; conditional, classical genetics, elevated temperature (37°C), defect in import of several mitochondrial precursor proteins PMID:2234077; conditional, classical genetics, permissive temperature (25°C), non-processed Hsp60p accumulates; also defective ex vivo import kinetics of a Cytb3(47)-DHFR precurs PMID:22544056; 2 more
- TAM41 (putative phosphatidate cytidylyltransferase): null, classical genetics, elevated temperature (37°C), uncleaved precursor forms of several mitochondrially imported proteins accumulate PMID:16790493
- TIM17 (protein transporter TIM17): reduction of function, classical genetics PMID:8370462
- TIM18 (Tim18p): null, classical genetics PMID:10637294
- TIM23 (protein transporter TIM23): reduction of function, classical genetics PMID:8370462
- TIM44 (protein translocase subunit TIM44): repressible, classical genetics PMID:1396562; reduction of function, classical genetics PMID:8370462
- TOM20 (TOM complex receptor protein TOM20): unspecified, classical genetics, precursor transport across the mitochondrial outer membrane; up to 10-fold PMID:8557051; unspecified, classical genetics, rate of precursor transport across the mitochondrial outer membrane; 2-3 fold slower PMID:8557051
- TOM22 (Tom22p): reduction of function, classical genetics PMID:7805891; unspecified, classical genetics, precursor transport across the mitochondrial outer membrane; up to 10-fold PMID:8557051; unspecified, classical genetics, rate of precursor transport across the mitochondrial outer membrane; 2-3 fold slower PMID:8557051; 1 more
- UPS1 (Ups1p): null, classical genetics, mitochondrial import of Mdj1p is impaired, resulting in the accumulation of the unprocessed precurso PMID:37073556
